Gene set: response to defenses of other organism involved in symbiotic interaction
Species: Homo sapiens
Database: Harmonizome dataset GO Biological Process Annotations
Description: Any process that results in a change in state or activity of a cell or an organism (in terms of movement, secretion, enzyme production, gene expression, etc.) as a result of detecting the defenses of a second organism, where the two organisms are in a symbiotic interaction. (Gene Ontology, GO_0052173)
Link: http://amigo.geneontology.org/amigo/term/GO:0052173
Set type: biological process
Association: gene-biological process associations from curated gene annotations
Measurement: association by literature curation

Genes (8):
- TLR2 (toll like receptor 2)
- SMAD3 (SMAD family member 3)
- EIF2AK2 (eukaryotic translation initiation factor 2 alpha kinase 2)
- TUSC2 (tumor suppressor 2, mitochondrial calcium regulator)
- TGFB1 (transforming growth factor beta 1)
- GUCY1A1 (guanylate cyclase 1 soluble subunit alpha 1)
- LTF (lactotransferrin)
- SLC25A6 (solute carrier family 25 member 6)
